Aspartyl aminopeptidase (DNPEP)
Therapeutic Target Database, clinical trial target

Gene: DNPEP
Synonyms: DAP; ASPEP
Class: Peptidase
EC number: EC 3.4.11.21
Function: Likely to play an important role in intracellular protein and peptide metabolism. Aminopeptidase with specificity towards an acidic amino acid at the N-terminus.

Drugs by highest clinical status
Phase 2: QGC-001 (inhibitor)
Investigative: PMID1738140C9 (inhibitor)
